Organism: Mus musculus
Source: MSigDB 2026.2.Mm, GO biological process

Members (25):
Abcc1, Ap3b1, Ap3d1, Azgp1, B2m, Cd1d1, H2-D1, H2-K1, H2-M1, H2-M10.1, H2-M11, H2-M2, H2-M3, H2-M9, H2-Q10, H2-Q6, H2-Q7, H2-T23, H2-T24, H2-T3, H60b, H60c, Raet1d, Raet1e, Tap2

Gene list: GOBP_ANTIGEN_PROCESSING_AND_PRESENTATION_VIA_MHC_CLASS_IB
antigen processing and presentation via MHC class Ib
Exact source: GO:0002475
